organelle organization
Homo sapiens, Harmonizome dataset GO Biological Process Annotations 2015

A process that is carried out at the cellular level which results in the assembly, arrangement of constituent parts, or disassembly of an organelle within a cell. An organelle is an organized structure of distinctive morphology and function. Includes the nucleus, mitochondria, plastids, vacuoles, vesicles, ribosomes and the cytoskeleton. Excludes the plasma membrane. (Gene Ontology, GO_0006996)

Link: http://amigo.geneontology.org/amigo/term/GO:0006996
Set type: biological process

Genes (2293):
ABCA1, ABCD1, ABCD3, ABI2, ABL1, ABLIM1, ABLIM2, ABLIM3, ABR, ACAA2, ACBD5, ACD, ACIN1, ACOT8, ACP2, ACTC1, ACTG1, ACTL6A, ACTR1A, ACTR2, ACTR8, ADD1, ADD2, ADRA2A, AFG3L2,
AGFG1, AGTPBP1, AHCTF1, AHI1, AIFM1, AIFM2, AK7, AKAP8, AKAP9, AKT1, AKT3, AKTIP, ALAS1, ALKBH4, ALKBH7, ALMS1, ALS2, ALS2CL, AMOT, ANAPC1, ANAPC10, ANAPC11, ANAPC13, ANAPC15, ANAPC16,
ANAPC2, ANAPC4, ANAPC5, ANAPC7, ANK1, ANK3, ANKFY1, ANKLE2, ANKRD1, ANLN, ANTXR1, ANXA1, ANXA2, AP1G1, AP1M1, AP2S1, AP3B1, AP3D1, APBB1, APC, APEX1, APOE, AQP1, ARAP3, ARC,
ARCN1, ARF1, ARF4, ARF6, ARFGAP1, ARFGEF1, ARFGEF2, ARFIP2, ARHGAP10, ARHGAP21, ARHGAP26, ARHGAP4, ARHGDIB, ARHGEF10, ARHGEF11, ARHGEF17, ARHGEF18, ARHGEF2, ARHGEF28, ARHGEF5, ARID1A, ARID2, ARID4A, ARID4B, ARL1,
ARL13B, ARL2, ARL3, ARL6, ARL8A, ARPC1A, ARPC5, ARPP19, ARRB1, ARSB, ASAP1, ASCC3, ASH1L, ASH2L, ASIP, ASPM, ASXL1, ASZ1, ATAD1, ATAT1, ATCAY, ATF2, ATG101, ATG12, ATG13,
ATG14, ATG16L1, ATG16L2, ATG2A, ATG2B, ATG3, ATG4A, ATG4B, ATG4C, ATG4D, ATG5, ATG7, ATG9A, ATG9B, ATL1, ATL2, ATL3, ATM, ATP2A1, ATP2B2, ATP2C1, ATP5F1B, ATP6V0A1, ATP6V0A2, ATP6V0A4,
ATP6V0B, ATP6V0C, ATP6V0D1, ATP6V0D2, ATP6V0E1, ATP6V0E2, ATP6V1A, ATP6V1B1, ATP6V1B2, ATP6V1C1, ATP6V1C2, ATP6V1D, ATP6V1E1, ATP6V1E2, ATP6V1F, ATP6V1G1, ATP6V1G2, ATP6V1G3, ATP6V1H, ATP7A, ATP8A2, ATP8B1, ATP8B2, ATP8B3, ATP8B4,
ATRX, ATXN2, ATXN2L, ATXN3, ATXN3L, ATXN7, ATXN7L3, AUNIP, AURKA, AURKAIP1, AURKB, AURKC, AVIL, AXIN1, AXIN2, B9D1, B9D2, BAD, BAG6, BAK1, BAP1, BAX, BAZ1B, BAZ2A, BBIP1,
BBOF1, BBS1, BBS10, BBS2, BBS4, BBS5, BBS7, BBS9, BCAS3, BCL2, BCL2L1, BCL2L11, BCL6, BCOR, BCR, BCS1L, BECN1, BET1, BFSP2, BHLHA15, BICD1, BICD2, BID, BIK, BIN2,
BIRC2, BIRC3, BIRC5, BIRC6, BIRC7, BIRC8, BLM, BLOC1S1, BLOC1S2, BLOC1S3, BLOC1S4, BLOC1S5, BLOC1S6, BLZF1, BMP10, BMS1, BNC1, BNIP1, BNIP3, BNIP3L, BOD1, BOD1L2, BOLL, BORA, BRCA1,
BRCA2, BRCC3, BRD1, BRD4, BRD8, BRDT, BRIP1, BRK1, BRMS1, BRMS1L, BRPF1, BRPF3, BRSK1, BRSK2, BRWD1, BRWD3, BSCL2, BUB1, BUB1B, BUB3, C1QBP, C2CD3, C2CD4A, C2CD4B, C2CD5,
CACNA1S, CADPS, CALR, CALY, CAMK2A, CAMK4, CAMP, CAMSAP1, CAMSAP2, CAMSAP3, CAP1, CAP2, CAPN10, CAPN3, CAPN6, CAPZB, CARM1, CASP3, CASQ1, CASQ2, CATIP, CATSPERZ, CAV1, CAV2, CAV3,
CAVIN3, CBX8, CC2D2A, CCAR2, CCDC28B, CCDC78, CCDC8, CCDC87, CCK, CCL11, CCL13, CCL2, CCL24, CCL3, CCL7, CCNA1, CCNA2, CCNB1, CCNB2, CCNF, CCNG1, CCNG2, CCNK, CCNO, CCP110,
CCSER2, CD2AP, CD34, CDC16, CDC20, CDC23, CDC25A, CDC25B, CDC25C, CDC26, CDC42, CDC42BPA, CDC42BPB, CDC42BPG, CDC42EP2, CDC45, CDC6, CDC73, CDCA2, CDCA3, CDCA5, CDCA8, CDK1, CDK11A, CDK11B,
CDK2, CDK3, CDK5, CDK5RAP2, CDYL, CEBPA, CECR2, CELSR2, CELSR3, CENPA, CENPC, CENPE, CENPF, CENPH, CENPN, CENPT, CENPV, CENPW, CEP120, CEP126, CEP131, CEP135, CEP152, CEP162, CEP164,
CEP20, CEP250, CEP290, CEP350, CEP41, CEP43, CEP55, CEP57, CEP57L1, CEP63, CEP68, CEP70, CEP72, CEP76, CEP78, CEP83, CEP89, CEP97, CERT1, CETN1, CETN2, CETN3, CFAP126, CFAP263, CFAP410,
CFAP46, CFAP74, CFL1, CFL2, CFLAR, CGN, CHAMP1, CHCHD1, CHCHD10, CHCHD3, CHCHD6, CHD1, CHD1L, CHD2, CHD3, CHD4, CHD5, CHD8, CHEK1, CHEK2, CHFR, CHMP1A, CHMP1B, CHMP2A, CHMP2B,
CHMP4A, CHMP4B, CHMP4C, CHMP5, CHMP6, CHMP7, CHP1, CHTF18, CIB1, CIDEC, CILK1, CIRBP, CISD2, CIT, CKAP5, CKS2, CLASP1, CLASP2, CLINT1, CLIP1, CLN3, CLN8, CLOCK, CLTC, CLTCL1,
CLU, CLUH, CLVS1, CLVS2, CNGA2, CNGA4, CNGB1, CNN1, CNN2, CNN3, CNOT12, CNOT7, CNP, CNTLN, CNTN2, CNTNAP1, CNTRL, CNTROB, COG1, COG2, COG3, COG4, COPA, COPB1, COPB2,
COPE, COPG1, COPRS, COPZ1, COQ7, CORO1A, CORO1B, CORO1C, CORO2A, CORO2B, CORO6, COX10, COX18, CPA4, CPAP, CPEB1, CPLANE2, CREB1, CREBBP, CRIPT, CROCC, CRTC2, CRYAB, CSNK1A1, CSNK1D,
CSRP3, CTBP1, CTC1, CTCFL, CTR9, CTTN, CUL3, CUL4B, CUL7, CUL9, CXADR, CXCL1, CXXC1, CYBA, CYBB, CYCS, CYP26B1, CYP26C1, CYS1, CYTH2, DAAM1, DAAM2, DAB2, DAG1, DAP3,
DAZL, DBNL, DCAF1, DCLRE1A, DCLRE1B, DCLRE1C, DCTN1, DCTN2, DCTN3, DCTN6, DDB1, DDB2, DDX1, DDX11, DDX3X, DDX4, DDX6, DENR, DES, DEUP1, DFFB, DHX9, DIAPH1, DIAPH3, DICER1,
DIS3L2, DISC1, DKC1, DLC1, DLG1, DLG4, DMAP1, DMC1, DMRTC2, DMTN, DNA2, DNAAF1, DNAAF10, DNAAF11, DNAAF3, DNAI2, DNAJA3, DNAJB6, DNAJC13, DNM1, DNM1L, DNMT3A, DNMT3B, DOC2A, DOC2B,
DOCK2, DOCK7, DOP1B, DOT1L, DPEP3, DPY30, DPYSL2, DR1, DSN1, DSP, DST, DTNBP1, DTX3L, DUSP13B, DVL1, DYM, DYNC1H1, DYNC1I2, DYNC1LI1, DYNC1LI2, DYNC2H1, DYNC2I1, DYNC2I2, DYNC2LI1, DYNLL1,
DYNLL2, DYNLRB1, DYNLRB2, DYNLT1, DYNLT3, DYSF, DZIP1, DZIP1L, E2F4, E4F1, EEA1, EED, EFL1, EHD2, EHMT1, EHMT2, EIF2A, EIF2AK3, EIF2D, EIF6, ELAC2, ELK4, ELMO1, ELP3, ELP4,
EMC6, EML1, EML4, ENSA, ENY2, EP300, EP400, EPAS1, EPB41, EPB41L1, EPB41L2, EPB41L3, EPB41L4B, EPB41L5, EPC1, EPG5, EPS15, EPS8, ERBB4, ERBIN, ERCC1, ERCC2, ERCC3, ERCC4, ERCC6L,
EREG, ERN2, ESCO1, ESPL1, ESRRA, ETS1, EXOC1, EXOC2, EXOC3, EXOC4, EXOC5, EXOC6, EXOC7, EXOC8, EYA1, EYA2, EYA3, EZH1, EZH2, EZR, F11R, F2R, F2RL3, FABP9, FAF2,
FAM161A, FANCA, FANCD2, FANCG, FARP2, FBF1, FBH1, FBL, FBXL7, FBXO5, FBXO7, FBXO8, FBXW5, FBXW7, FBXW8, FCHO1, FCHO2, FEN1, FER, FGD1, FGD2, FGD3, FGD4, FGD5, FGD6,
FGF10, FGF13, FGF7, FHIP1B, FHL3, FHOD3, FIG4, FIGN, FIGNL1, FIS1, FITM1, FITM2, FKBP6, FLII, FLNA, FLNB, FMN2, FMNL1, FMNL2, FMNL3, FNBP1L, FOXJ1, FRK, FSCN1, FSCN2,
FSD1, FTCD, FUNDC1, FUNDC2, FUZ, FXN, FZR1, G3BP1, GAA, GABARAP, GABARAPL1, GABARAPL2, GABPA, GABPB1, GADD45A, GADD45GIP1, GAK, GAPDH, GAS2L3, GATA1, GATB, GATC, GBF1, GCC2, GCLC,
GCLM, GDAP1, GEM, GFAP, GFM1, GFM2, GGCT, GNAI3, GNPTAB, GOLGA5, GOLGB1, GOLM1, GOLPH3, GOLPH3L, GOPC, GORASP1, GORASP2, GOSR2, GPER1, GPR143, GPR65, GPSM2, GRB7, GTF2H4, GTF3C4,
GYPA, H1-7, H2AC25, H2BC1, H3-4, HACE1, HASPIN, HAT1, HAUS1, HAUS2, HAUS3, HAUS4, HAUS5, HAUS6, HAUS7, HAUS8, HCFC1, HDAC1, HDAC10, HDAC11, HDAC2, HDAC3, HDAC4, HDAC5, HDAC6,
HDAC7, HDAC8, HDAC9, HEBP2, HELB, HELLS, HEPACAM2, HEXB, HGF, HHEX, HIKESHI, HIP1, HIP1R, HIPK2, HIPK4, HK2, HLCS, HMGA1, HMGA2, HMGB1, HMGB2, HMGCL, HOOK1, HOOK2, HOOK3,
HOPX, HORMAD1, HORMAD2, HPS1, HPS3, HPS4, HPS5, HPS6, HRAS, HSF1, HSF4, HSP90AA1, HSPA2, HSPA4, HTRA2, HTT, HUWE1, HYDIN, IARS2, IDUA, IFI6, IFIT2, IFT122, IFT140, IFT172,
IFT20, IFT22, IFT25, IFT27, IFT38, IFT43, IFT46, IFT52, IFT54, IFT56, IFT57, IFT70A, IFT70B, IFT74, IFT80, IFT81, IFT88, IGHMBP2, INA, INCENP, INF2, ING2, ING3, ING4, ING5,
INO80, INPP5E, INPP5K, INSC, INSRR, INTS13, INTU, IQCB1, IQSEC1, IQSEC2, IQSEC3, IRAG2, IRF4, ITGB1, ITGB3BP, ITGB5, ITPA, ITPKA, JADE1, JADE2, JADE3, JAGN1, JAK2, JHY, JMJD6,
JTB, JUN, JUP, KANSL1, KANSL2, KANSL3, KAT14, KAT2A, KAT2B, KAT5, KAT6A, KAT6B, KAT7, KAT8, KATNA1, KATNAL1, KATNAL2, KCTD13, KDM1A, KDM1B, KDM2A, KDM2B, KDM3A, KDM4A, KDM4C,
KDM4D, KDM5B, KDM5C, KDM5D, KDM6A, KDM6B, KDM7A, KDM8, KGD4, KIAA0586, KIF11, KIF13A, KIF14, KIF15, KIF17, KIF18A, KIF18B, KIF19, KIF20A, KIF20B, KIF22, KIF24, KIF25, KIF27, KIF2A,
KIF2B, KIF2C, KIF3A, KIF3B, KIF3C, KIF4A, KIF5B, KIF5C, KIF9, KIFAP3, KIFC1, KIFC3, KISS1, KIT, KIZ, KLC1, KLHL1, KLHL12, KLHL13, KLHL17, KLHL20, KLHL21, KLHL22, KLHL41, KLHL42,
KLHL9, KMT2A, KMT2B, KMT2C, KMT2D, KMT2E, KMT5A, KMT5B, KMT5C, KNL1, KNSTRN, KNTC1, KRAS, KRT13, KRT14, KRT16, KRT17, KRT18, KRT19, KRT20, KRT25, KRT3, KRT6C, KRT71, KRT74,
KRT76, KRT8, KRT9, LAMA5, LAMTOR1, LARP4, LATS1, LATS2, LDB1, LDB3, LEF1, LEMD3, LEO1, LETM1, LFNG, LIG1, LIG4, LIMCH1, LIMD1, LIMK1, LIX1L, LLGL1, LMAN1, LMLN, LMNA,
LMOD1, LMOD2, LMOD3, LNPK, LONP1, LONP2, LOXL2, LPIN1, LRRCC1, LRRK2, LRSAM1, LSM14A, LTF, LURAP1, LYST, LZTFL1, LZTS2, MAD1L1, MAD2L1, MAD2L2, MAEA, MAEL, MAN2A1, MAP10, MAP1A,
MAP1B, MAP1LC3A, MAP1LC3B, MAP1LC3B2, MAP1LC3C, MAP1S, MAP2, MAP2K1, MAP3K1, MAP3K12, MAP3K19, MAP3K20, MAP3K7, MAP4, MAP6, MAP6D1, MAP7, MAP7D1, MAP7D2, MAP7D3, MAP9, MAPK11, MAPK12, MAPK14, MAPK9,
MAPRE1, MAPRE2, MAPRE3, MAPT, MARF1, MARK1, MARK2, MARK4, MAST1, MASTL, MBD3, MBIP, MBTPS1, MCIDAS, MCL1, MCM2, MCM3, MCM4, MCM5, MCM6, MCM7, MCMBP, MCRS1, MCTS1, MEAF6,
MECP2, MED24, MEF2A, MEI1, MEI4, MEIOB, MEN1, MFF, MFN1, MFN2, MFSD8, MGME1, MICAL1, MICAL2, MICAL3, MICALL2, MID1, MIEF1, MIEF2, MINK1, MIS12, MIS18A, MIS18BP1, MISP, MITD1,
MKI67, MKKS, MKLN1, MKS1, MLH1, MLH3, MNS1, MOAP1, MOB2, MON2, MORF4L1, MOS, MPLKIP, MPV17, MPV17L2, MRAS, MRE11, MRPL1, MRPL10, MRPL11, MRPL12, MRPL13, MRPL14, MRPL15, MRPL16,
MRPL17, MRPL18, MRPL19, MRPL2, MRPL20, MRPL21, MRPL22, MRPL23, MRPL24, MRPL27, MRPL28, MRPL3, MRPL30, MRPL32, MRPL33, MRPL34, MRPL35, MRPL36, MRPL37, MRPL38, MRPL39, MRPL4, MRPL40, MRPL41, MRPL42,
MRPL43, MRPL44, MRPL46, MRPL47, MRPL48, MRPL49, MRPL50, MRPL51, MRPL52, MRPL53, MRPL54, MRPL55, MRPL58, MRPL9, MRPS10, MRPS11, MRPS12, MRPS14, MRPS15, MRPS16, MRPS17, MRPS18A, MRPS18B, MRPS18C, MRPS21,
MRPS22, MRPS23, MRPS24, MRPS25, MRPS26, MRPS27, MRPS28, MRPS30, MRPS31, MRPS33, MRPS34, MRPS35, MRPS5, MRPS6, MRPS7, MRPS9, MRRF, MSH2, MSH3, MSH6, MSL1, MSL2, MSL3, MSTO1, MT3,
MTA2, MTCH2, MTCL1, MTERF1, MTERF4, MTFMT, MTFP1, MTFR1, MTFR2, MTHFR, MTIF2, MTIF3, MTM1, MTO1, MTRF1L, MTSS1, MUL1, MYBL2, MYBPC3, MYC, MYH10, MYH11, MYH14, MYH3, MYH6,
MYH9, MYL2, MYLK3, MYO18A, MYO7A, MYOD1, MYOZ1, MYPN, MYSM1, NAA10, NAA50, NAA60, NACC2, NAGLU, NAGPA, NAIF1, NAIP, NAV1, NBEAL2, NBN, NCAPD2, NCAPD3, NCAPG, NCAPG2, NCAPH,
NCAPH2, NCF1, NCF2, NCF4, NCKAP1, NCKAP1L, NCKIPSD, NCOA1, NCOA2, NCOA3, NCOR1, NDC1, NDC80, NDE1, NDEL1, NDP, NDUFA13, NDUFS1, NDUFS6, NECTIN2, NEDD1, NEDD9, NEFH, NEFL, NEFM,
NEK1, NEK11, NEK2, NEK3, NEK4, NEK6, NEK7, NEK9, NEURL1, NEURL2, NF1, NF2, NFE2, NHERF1, NIN, NINL, NIP7, NIPBL, NISCH, NKD2, NKX2-5, NLGN1, NLRC4, NME5, NOA1,
NOCT, NOLC1, NOS1, NOS2, NOS3, NPHP1, NPHP3, NPHP4, NPHS2, NPLOC4, NPM1, NPTX1, NRAS, NRF1, NSD1, NSD2, NSD3, NSFL1C, NSG1, NSG2, NSL1, NSMCE2, NSUN2, NSUN4, NTMT1,
NUAK2, NUBPL, NUDC, NUF2, NUMA1, NUP107, NUP133, NUP153, NUP205, NUP37, NUP43, NUP93, NUP98, NUSAP1, OBSCN, OBSL1, OCRL, ODF2, OFD1, OGA, OGFOD1, OGT, OIP5, OMA1, ONECUT1,
ONECUT2, OPA1, OPA3, OPHN1, OPTN, OVOL1, P2RX7, P3H4, PACS2, PACSIN1, PACSIN2, PACSIN3, PADI2, PADI4, PADI6, PAF1, PAFAH1B1, PAK1, PAK4, PAK5, PAK6, PALLD, PALM, PANK2, PARD3,
PARK7, PARP1, PARP3, PARVA, PARVB, PARVG, PATL1, PAX6, PAXIP1, PBK, PBRM1, PCGF1, PCGF2, PCLAF, PCLO, PCM1, PCNA, PCNT, PDCD10, PDCD6IP, PDE6D, PDGFA, PDGFB, PDGFRA, PDGFRB,
PDLIM7, PDPK1, PDS5A, PDS5B, PDZD8, PELO, PER1, PER2, PES1, PEX1, PEX10, PEX11A, PEX11B, PEX11G, PEX12, PEX14, PEX16, PEX19, PEX2, PEX26, PEX3, PEX5, PEX5L, PEX6, PEX7,
PFDN1, PFN1, PFN2, PFN3, PHACTR1, PHACTR4, PHB1, PHC1, PHETA1, PHETA2, PHF13, PHF2, PHF20, PHF8, PHIP, PICALM, PID1, PIF1, PIK3C2A, PIK3C3, PIK3R4, PIM2, PIM3, PIMREG, PINK1,
PINX1, PIP5K1A, PIP5K1C, PKD1, PKD2, PKHD1, PKMYT1, PKN1, PKP1, PKP2, PLA2G3, PLCE1, PLD2, PLD6, PLEK, PLEK2, PLEKHF1, PLEKHM2, PLIN5, PLK1, PLK2, PLK3, PLK4, PLK5, PMAIP1,
PMEL, PML, PNPLA2, PNPT1, POC1B, POGZ, POLA1, POLA2, POLD1, POLD2, POLD3, POLD4, POLDIP2, POLE, POLE2, POLE3, POLE4, POLG2, POLR1B, POLRMT, POT1, PPARGC1A, PPARGC1B, PPIA, PPID,
PPIF, PPM1F, PPP1R12A, PPP2CB, PPP2R1A, PPP2R2D, PPP2R3C, PPP5C, PPRC1, PRDM14, PRDM2, PRDM5, PRDM6, PRDM7, PRDM8, PRDM9, PRDX3, PREB, PRIM1, PRIM2, PRKAA1, PRKAA2, PRKAB1, PRKAB2, PRKACA,
PRKAG1, PRKAG2, PRKAG3, PRKAR1A, PRKAR2B, PRKCA, PRKCB, PRKCI, PRKCZ, PRKD1, PRKDC, PRKG1, PRKN, PRM1, PRM2, PRMT1, PRMT2, PRMT3, PRMT5, PRMT6, PRMT7, PRMT8, PROX1, PRPF40A, PRPH,
PSEN1, PSMD13, PSME4, PSRC1, PSTPIP2, PTCD2, PTCD3, PTEN, PTGES3, PTGFRN, PTK2, PTK2B, PTK6, PTK7, PTPA, PTPN1, PTPRN, PTRH1, PTTG1, PTTG2, PUM2, PURA, PXN, PYGO1, PYGO2,
PYY, QRSL1, RAB10, RAB11A, RAB11FIP3, RAB13, RAB14, RAB17, RAB18, RAB1A, RAB20, RAB22A, RAB23, RAB27A, RAB29, RAB2A, RAB30, RAB31, RAB32, RAB34, RAB38, RAB39A, RAB3A, RAB3GAP1, RAB3IP,
RAB43, RAB5B, RAB7A, RAB8A, RAB8B, RAB9A, RAB9B, RAC1, RAC3, RACGAP1, RAD21, RAD23B, RAD50, RAD51, RAD51C, RAD51D, RAD54B, RAD54L, RAF1, RAG1, RALA, RAN, RANBP10, RANBP9, RAP1GDS1,
RAP2A, RARS2, RB1, RB1CC1, RBBP5, RBBP8, RBSN, RC3H1, RCC1, RCC2, RCOR1, REC8, RECQL, RECQL4, RECQL5, REEP1, REEP2, REEP3, REEP4, REST, RFC1, RFC2, RFC3, RFC4, RFC5,
RFLNB, RFX3, RFX4, RGS14, RHO, RHOA, RHOG, RHOJ, RHOQ, RHOT1, RHOT2, RHOU, RICTOR, RING1, RIOX1, RLF, RND3, RNF168, RNF19A, RNF2, RNF20, RNF40, RNF8, ROCK1, ROCK2,
RP1, RP2, RPA1, RPA2, RPA3, RPGR, RPGRIP1L, RPH3A, RPH3AL, RPS19, RPS3, RPS6, RPS6KA4, RPS6KA5, RRN3, RSPH1, RSPH4A, RSPH9, RSPO1, RTEL1, RTF1, RTL10, RTN3, RTN4, RUVBL1,
RUVBL2, RYBP, S100A10, S100A9, S1PR1, SACK1D, SALL1, SAMD9L, SAMM50, SAP130, SAR1B, SASS6, SATB1, SBDS, SCLT1, SCP2, SDAD1, SDCBP, SDCCAG8, SEC13, SEC16A, SEC16B, SEC22A, SEC22C, SEC23A,
SEC23IP, SEC24A, SEC24B, SEC24C, SEC24D, SEC31A, SEC61A1, SEH1L, SEMA6A, SEPTIN2, SEPTIN4, SEPTIN7, SERPINE2, SET, SETD1A, SETD1B, SETD2, SETD3, SETD7, SETDB1, SETDB2, SETMAR, SETX, SFI1, SFN,
SFPQ, SGF29, SGO1, SGO2, SH2B2, SH3D19, SH3KBP1, SH3PXD2B, SHANK1, SHANK3, SHARPIN, SHC1, SHH, SHROOM2, SHROOM3, SHROOM4, SIN3A, SIN3B, SIPA1, SIPA1L1, SIRT1, SIRT2, SIRT3, SIRT6, SIRT7,
SIX4, SKA1, SKA2, SKA3, SKIC8, SKP1, SLAIN2, SLC11A1, SLC16A1, SLC25A33, SLC25A36, SLC25A4, SLC2A8, SLC4A5, SLC9A1, SLIRP, SMARCA4, SMARCAD1, SMARCB1, SMARCC1, SMARCC2, SMARCD1, SMARCD2, SMARCD3, SMARCE1,
SMC1A, SMC1B, SMC2, SMC3, SMC4, SMC5, SMC6, SMCHD1, SMG6, SMYD1, SMYD2, SMYD3, SNAP23, SNAP25, SNAP29, SNAP47, SNAP91, SNAPIN, SNCA, SNX1, SNX10, SNX11, SNX12, SNX18, SNX19,
SNX2, SNX3, SNX30, SNX32, SNX33, SNX4, SNX5, SNX6, SNX7, SNX8, SNX9, SOD1, SOD2, SON, SORBS1, SORT1, SOX9, SP100, SPACA1, SPAG16, SPAG4, SPAG5, SPART, SPAST, SPATA18,
SPATA22, SPC24, SPC25, SPDL1, SPDYA, SPECC1L, SPEF2, SPG7, SPI1, SPICE1, SPIRE1, SPIRE2, SPO11, SPRY1, SPRY2, SPTBN4, SPTBN5, SQSTM1, SRC, SRCAP, SRF, SRGAP2, SRGAP2C, SRGN, SRMS,
SRPK1, SRPK2, SRPX, SS18, SSBP1, SSH1, SSH2, SSNA1, SSTR3, SSX2IP, STAG1, STAG2, STAG3, STARD9, STIL, STK25, STK36, STMN1, STMN3, STMN4, STMND1, STN1, STOML2, STRA13, STRA8,
STRIP1, STRIP2, STX10, STX11, STX12, STX16, STX17, STX19, STX1A, STX1B, STX2, STX3, STX4, STX5, STX6, STX7, STX8, STXBP1, SUDS3, SUGT1, SUMO1, SUN1, SUN2, SUN3, SUN5,
SUPT16H, SUPT3H, SUPT7L, SUPV3L1, SURF4, SUV39H1, SUV39H2, SUZ12, SVIL, SYCE1, SYCE1L, SYCE2, SYCE3, SYCP1, SYCP2, SYCP3, SYDE1, SYNE1, SYNE2, SYNE3, SYNJ2BP, SYNM, SYP, SYT1, SYT10,
SYT11, SYT12, SYT13, SYT14, SYT16, SYT17, SYT2, SYT3, SYT4, SYT5, SYT6, SYT7, SYT8, SYT9, SYTL1, SYTL2, SYTL3, SYTL4, SYTL5, TACC1, TACC2, TACC3, TADA1, TADA2A, TADA3,
TAF1, TAF10, TAF1L, TAF5, TAF5L, TAF6L, TAF9, TAFAZZIN, TAOK2, TBC1D20, TBCCD1, TBCE, TBL1X, TBL1XR1, TBL1Y, TBPL1, TC2N, TCAP, TCF3, TCF7L2, TCIRG1, TCTN1, TCTN2, TCTN3, TDRD12,
TDRD5, TDRD9, TDRKH, TECPR1, TEFM, TENT4A, TENT4B, TEP1, TERB1, TERF1, TERF2, TERF2IP, TERT, TESK2, TET2, TET3, TEX11, TEX12, TEX14, TEX15, TFAM, TFB1M, TFB2M, TFEB, THEM4,
THY1, TIMELESS, TIMM10, TIMM22, TIMM50, TIMM9, TINF2, TIPIN, TJAP1, TLN1, TLN2, TMED10, TMED2, TMED5, TMED9, TMEM107, TMEM11, TMEM127, TMEM135, TMEM138, TMEM17, TMEM216, TMEM231, TMEM237, TMEM33,
TMEM67, TMF1, TMOD1, TMOD2, TMOD3, TMOD4, TNFAIP1, TNIK, TNKS, TNNT2, TNP1, TNPO1, TNXB, TOMM22, TOP1, TOP1MT, TOP2A, TOP2B, TOP3A, TOP3B, TOPORS, TOR1A, TOR1AIP2, TOR1B, TP53,
TP53INP1, TP53INP2, TP73, TPGS1, TPM1, TPP1, TPPP, TPPP3, TPR, TPX2, TRAPPC8, TRDN, TRIM16, TRIM37, TRIOBP, TRIP10, TRIP11, TRIP13, TRMT10C, TRMT61B, TRPM7, TRPV4, TRRAP, TSFM, TSG101,
TSNARE1, TSPAN32, TSR1, TSSK6, TTBK2, TTC17, TTC21B, TTC28, TTC8, TTK, TTL, TTLL1, TTLL3, TTLL5, TTLL6, TTN, TTYH1, TUBA1A, TUBA1B, TUBA4A, TUBB, TUBB1, TUBB3, TUBB4A, TUBB4B,
TUBE1, TUBG1, TUBG2, TUBGCP2, TUBGCP3, TUBGCP4, TUBGCP5, TUBGCP6, TUFM, TWNK, TXNDC8, TXNL4A, TXNL4B, TYMP, TYRP1, UBE2A, UBE2B, UBE2E1, UBE2I, UBE2N, UBE2U, UBR2, UBXN2A, UBXN2B, UGT8,
UHRF1, UIMC1, ULK1, ULK2, ULK3, ULK4, UNC119B, UNC13A, USE1, USO1, USP15, USP16, USP21, USP22, USP3, USP30, USP33, USP37, USP44, USP49, USP51, USP6NL, USP7, USP8, USP9X,
USPL1, UTY, UXT, VAMP1, VAMP2, VAMP3, VAMP4, VAMP5, VAMP7, VAMP8, VANGL2, VAPA, VAPB, VAV3, VCPIP1, VCX, VILL, VIM, VMP1, VPS18, VPS33B, VPS41, VPS4A, VPS4B, VPS54,
VRK1, VTA1, VTI1A, VTI1B, WAC, WAPL, WASF2, WASF3, WASHC4, WASL, WBP2NL, WDHD1, WDPCP, WDR19, WDR35, WDR45, WDR45B, WDR5, WDR82, WEE1, WEE2, WIPI1, WIPI2, WRAP53, WRN,
WTIP, XIAP, XIRP1, XIRP2, XPC, XRCC2, XRCC5, XRCC6, YEATS2, YEATS4, YKT6, YME1L1, YWHAE, YWHAG, YWHAZ, YY1, ZC3HC1, ZDHHC15, ZFAND6, ZFP42, ZFPM1, ZFYVE16, ZKSCAN3, ZMYM3, ZMYM4,
ZMYM6, ZMYND10, ZNF135, ZNF207, ZNF335, ZNF385A, ZNF830, ZNRD2, ZPBP, ZPBP2, ZPR1, ZRANB1, ZRANB3, ZSCAN4, ZW10, ZWILCH, ZWINT, ZYX
